Organism: Caenorhabditis elegans
Source: Gene Ontology annotations
Aspect: molecular function
Evidence codes: IBA biological aspect of ancestor; IDA direct assay; IEA electronic annotation; TAS traceable author statement

Genes annotated directly (5):
- kqt-1: enables, IDA PMID:15797864; IEA
- kqt-3: enables, IDA PMID:15797864; IEA
- sup-9: enables, TAS PMID:14534247; IEA
- tric-1B.1: enables, IEA; IBA
- tric-1B.2: enables, IEA; IBA

Genes annotated directly: enables, IEA (45):
twk-4 twk-25 twk-23 twk-33 twk-9 twk-37 twk-32 twk-16 twk-45 twk-10 twk-40 twk-35 twk-42 twk-24 twk-44 twk-6 twk-49 twk-48 twk-22 twk-1 twk-3 twk-14 twk-18 twk-21 B0310.1
twk-28 twk-12 twk-30 twk-47 twk-13 twk-46 twk-5 twk-7 twk-36 egl-23 twk-11 twk-29 twk-2 twk-34 twk-31 twk-43 twk-39 twk-8 unc-58 twk-26

Further genes annotated to more specific terms (25):
- irk-1
- kcnl-3
- irk-2
- kcnl-1 (Calmodulin-binding domain-containing protein)
- shw-3 (BTB domain-containing protein)
- egl-36
- egl-2
- irk-3
- exp-2 (BTB domain-containing protein)
- shw-1 (BTB domain-containing protein)
- shl-1 (BTB domain-containing protein)
- kvs-5 (BTB domain-containing protein)
- shk-1
- kvs-4
- kvs-2 (BTB domain-containing protein)
- kqt-2 (Ion transport domain-containing protein)
- kvs-3 (BTB domain-containing protein)
- kvs-1 (BTB domain-containing protein)
- slo-1
- slo-2 (RCK N-terminal domain-containing protein)
- unc-36
- kcnl-2 (Calmodulin-binding domain-containing protein)
- tax-4
- unc-103
- kcnl-4 (Calmodulin-binding domain-containing protein)

GO term: potassium channel activity
Enables the energy-independent facilitated diffusion of a potassium ion through a transmembrane aqueous pore or channel.
Identifier: GO:0005267
Parent terms: is a monoatomic cation channel activity; is a potassium ion transmembrane transporter activity
Child terms with annotated genes: intracellular sodium-activated potassium channel activity (1); voltage-gated potassium channel activity (69); calcium-activated potassium channel activity (6); potassium ion leak channel activity (46)
